Organism: Canis lupus familiaris
Source: Gene Ontology annotations
Aspect: biological process
Evidence codes: IEA electronic annotation

Genes annotated directly (2):
- SLC34A1 (solute carrier family 34 member 1): involved in, IEA
- PLSCR1 (phospholipid scramblase 1): involved in, IEA

GO term: response to lead ion
Any process that results in a change in state or activity of a cell or an organism (in terms of movement, secretion, enzyme production, gene expression, etc.) as a result of a lead ion stimulus.
Identifier: GO:0010288
Parent terms: is a response to metal ion
